Organism: Drosophila melanogaster
Source: Alliance of Genome Resources disease annotations
Evidence codes: IEA electronic annotation

Associated genes (1):
- ago (archipelago): implicated, CEC (P{TRiP.HM04005}unspecified|P{TRiP.HMS00111}unspecified) PMID:35395208; CEA (P{TRiP.HM04005}unspecified|P{TRiP.HMS00111}unspecified) PMID:35395208 | implicated via orthology, IEA based on FBXW7 (Hsa)

Disease: developmental delay, hypotonia, and impaired language
An autosomal dominant intellectual developmental disorder characterized by variably impaired intellectual development usually with hypotonia, mild motor delay, and language difficulties that has material basis in heterozygous mutation in the FBXW7 gene on chromosome 4q31.
Identifier: DOID:0070420
Synonyms: DEDHIL; FBXW7-RELATED CONDITION
Parent terms: is a autosomal dominant intellectual developmental disorder; is a Language Development Disorders; is a Muscle Hypotonia; is a Developmental Disabilities
